# Alloimmune Thrombocytopenia

Organism: Homo sapiens
Source: Enrichr library GeDiPNet 2023
Set type: genes associated with a disease
Resource: http://gedipnet.bicnirrh.res.in/

Genes (13):
- ADAR (adenosine deaminase RNA specific)
- CD109 (CD109 molecule)
- GP1BA (glycoprotein Ib platelet subunit alpha)
- GP1BB (glycoprotein Ib platelet subunit beta)
- IFIH1 (interferon induced with helicase C domain 1)
- ITGA2 (integrin subunit alpha 2)
- ITGA2B (integrin subunit alpha 2b)
- ITGB3 (integrin subunit beta 3)
- RNASEH2A (ribonuclease H2 subunit A)
- RNASEH2B (ribonuclease H2 subunit B)
- RNASEH2C (ribonuclease H2 subunit C)
- SAMHD1 (SAM and HD domain containing deoxynucleoside triphosphate triphosphohydrolase 1)
- TREX1 (three prime repair exonuclease 1)
